Organism: Homo sapiens
Source: ChEA3 tissue library, ovary
Content: genes co-expressed with the factor in samples of this tissue

Co-expressed genes (300):
AC018804.6, RP11-468E2.6, CTB-75G16.1, MYL3, RP1-228P16.1, AL772307.1, RPP38, AF196972.4, RP11-123J14.4, EEF1GP6, DNAJC9, RP11-831F12.3, RP11-347C18.4, RP11-561N12.8, MTND6P18, RP1-241P17.4, RP3-467N11.2, RP11-267M23.6, KCTD9P2, RP11-537I16.2, RP11-452D2.1, IGLV3-32, PRELID1P2, GLULP4, YBX2P1,
OR4A45P, OR10V3P, RPS10P16, PNKDP1, RP11-713C19.2, RPL23AP67, BEND4, RP11-420J11.1, RP11-667K14.8, CTB-162E12.1, JKAMPP1, RP3-323K23.3, EIF4BP9, CLEC4D, RP11-54I5.1, PPIAP7, NOLC1, PTPN2P1, DNAJC19P9, RP5-875O13.7, TEX21P, ADAT1, KCNA1, RPL15P3, OR10J6P,
AC090453.1, BTBD3, NPM1P38, SFTPA2, AC002543.2, MIER2, POM121L10P, RBPJL, INTS6P1, PRSS46P, LIPF, FERP1, RP11-486G15.1, CCT6A2P, SMARCD1, RP11-163O19.8, RP11-248J23.7, DDX42, CEP85, TPM3P6, RPUSD2, GFM2, GS1-164F24.1, DDX59, GAL3ST2,
YPEL5P2, DDX10, HNRNPA1, CTF1, SSRP1, LRRC43, ITPRIPL1, RPL7AP8, LSM11, ZDHHC8BP, GJA9, RP4-591B8.2, AC092610.12, MIEF1, RPL7P12, AC092835.2, RP11-1094M14.7, RP9, DPY19L1P2, BNIP3P11, CTC-287O8.1, GABRQ, ACSM6, NAA40, TAS2R6P,
MLLT10P1, RP11-326L17.1, TCP10L2, DNMT1, KRT8P49, GSDME, UCK2, MAGEA8, AC011242.5, SRP68, RP4-559A3.7, MPIG6B, FAM27B, CAMKK1, OTOR, MTCP1, HS6ST2, PPM1G, RP11-112J1.1, RP11-613C6.4, WDR5, RTBDN, KPNB1, ZNF135, WNT3,
SRRT, TSLIG3B, ZNF671, PSME3, RP11-616K22.1, GPR79P, PPP1R14BP2, CHKB, SERBP1P1, WDCP, KRT18P29, RP11-408P14.1, LYSMD4, CDC6, RP11-110I1.5, RP3-370M22.8, RP3-468K18.6, CCDC137, IPO9, RHOF, ZIM3, USP17L8, RPL21P44, RAVER2, PKDREJ,
RP11-326C3.16, AFG2B, GAPDHP62, PROCA1, RPL23AP64, AC009120.3, MRFAP1, CDC25A, CTD-2010I16.1, CCDC61, FOXM1, UBE2Z, ASS1P2, SAE1, FAM168B, RSAD1, SIGLEC18P, ALG1L15P, MCTS2, AC004383.3, HEATR4, DNAJC28, NASP, EPOP, SOBP,
NUP188, AC006449.1, AC006449.2, PRPS1P2, SLC16A1, AC068134.10, RP13-685P2.7, CTNS, RP11-810K23.10, IGLV5-52, ELOCP19, BAZ1B, GSK3A, RP11-114F3.5, DNM1P34, RP11-241J12.3, UNGP1, SEC13P1, C8orf58, RP4-673D20.4, CYCSP10, HNRNPAB, RP11-793H13.10, RP11-109N23.6, TCF24,
RP11-746P2.3, LL0XNC01-240C2.1, CENPO, TFDP1, RP11-390G14.1, TMEM170B, ACTG1, SUPT16H, LIAT1, RP4-800G7.3, ACLY, LIN37, ADIPOR2, ARMCX5, NMT1, SMIM45, RP11-537E18.1, CCSAP, TIGD2, CTD-3199J23.6, FUBP3, RP11-521C10.1, RPL23P2, PFN1P6, KHSRP,
FBP2, CCAR2, RAB40A, LRRC59, TAF15, CCDC86, AC114776.1, TLCD3A, RP5-827A12.2, HCN3, ACTG1P10, ZNF232, EIF4EP3, ZNF263, LMNB1, RP5-1142J19.2, BLMH, JPT2, HSF2, XKR8, ZWINT, NEMP1, CDR2, AP2B1, RSL24D1P6,
HOXB6, YARS1, RP11-392E22.5, RP4-657E11.10, PFN4, RAD51, AC005363.9, PCDHB17P, SRSF1, PSRC1, TEX261, RP4-800M22.1, TATDN2, RP11-834C11.7, LUC7L3, HNRNPM, RP11-187C18.3, PHB1P9, XRCC6, MTATP6P26, KHDRBS1, DKC1, PCNPP1, RP11-242D8.3, UBE2FP3,
TROAP, FN3KRP, GLRX2, MSL3B, PCBP2, FCF1P2, TBCE, C2orf15, HOXA11, METAP1, OPN1MW2, RNPEP, PREP, SLC25A3, POGK, NIPA2, HOXB5, LIG1, TLCD4-RWDD3, KCTD2, RP11-335G20.7, ZFYVE1, MMS19, SLC29A2, EME1

Transcription factor: ALX3 (ALX homeobox 3)
